Organism: Mus musculus
Source: Gene Ontology annotations
Aspect: biological process
Evidence codes: IBA biological aspect of ancestor; IDA direct assay; IEA electronic annotation; IGI genetic interaction; IMP mutant phenotype; ISO sequence orthology; ISS sequence or structural similarity

Genes annotated directly (55):
- Skor2 (SKI family transcriptional corepressor 2): acts upstream of or within, IGI with Bmp2 PMID:21937600 | involved in, IBA
- Bmper (BMP-binding endothelial regulator): acts upstream of or within, IDA PMID:12897139
- Chrdl1 (chordin-like 1): acts upstream of or within, IDA PMID:23676271 | involved in, IDA PMID:11401399; IBA
- Rbpms2 (RNA binding protein with multiple splicing 2): involved in, ISS
- Mir675 (microRNA 675): acts upstream of or within, IMP PMID:24532688
- Tmprss6 (transmembrane serine protease 6): acts upstream of or within, IGI with Gdf2 (negatively regulates BMP signaling pathway) PMID:19751239; IGI with Hjv (negatively regulates BMP signaling pathway) PMID:19751239; IGI with Bmp2 (negatively regulates BMP signaling pathway) PMID:19751239; IGI with Bmp4 (negatively regulates BMP signaling pathway) PMID:19751239
- Sfrp1 (secreted frizzled-related protein 1): acts upstream of or within, IGI with Sfrp2 (negatively regulates BMP signaling pathway) PMID:19850029
- Notch1 (notch 1): involved in, IMP PMID:19695258
- Htra1 (HtrA serine peptidase 1): acts upstream of or within, IDA PMID:14973287 | involved in, IEA
- Bambi (BMP and activin membrane-bound inhibitor): acts upstream of or within, ISO | involved in, IBA
- Sfrp2 (secreted frizzled-related protein 2): acts upstream of or within, IDA PMID:19850029; IGI with Sfrp1 (negatively regulates BMP signaling pathway) PMID:19850029
- Ppm1a (protein phosphatase 1A, magnesium dependent, alpha isoform): acts upstream of or within, IMP PMID:25100727
- Grem1 (gremlin 1, DAN family BMP antagonist): acts upstream of or within, IMP PMID:17522159 | involved in, ISS; IEA; ISO
- Lemd3 (LEM domain containing 3): involved in, ISO
- Hjv (hemojuvelin BMP co-receptor): acts upstream of or within, IGI with Bmp2 PMID:20065295
- Vwc2 (von Willebrand factor C domain containing 2): involved in, IDA PMID:17400546; IBA
- Tob1 (transducer of ErbB-2.1): acts upstream of or within, IDA PMID:11163184
- Dand5 (DAN domain family member 5, BMP antagonist): involved in, IDA PMID:15466485
- Sorl1 (sortilin-related receptor, LDLR class A repeats-containing): involved in, IMP PMID:26584636
- Nbl1 (NBL1, DAN family BMP antagonist): acts upstream of or within, IDA PMID:23676271 | involved in, IDA PMID:9660951; IEA
- Hipk2 (homeodomain interacting protein kinase 2): involved in, IEA; ISO
- Fzd1 (frizzled class receptor 1): acts upstream of or within, IDA PMID:14627707
- Ctdspl2 (CTD small phosphatase like 2): acts upstream of or within, IMP PMID:25100727
- Grem2 (gremlin 2, DAN family BMP antagonist): involved in, IMP (has input Bmp2) PMID:23063586
- Sost (sclerostin): acts upstream of or within, IDA (negatively regulates BMP signaling pathway) PMID:17002572; ISO PMID:14633986 | involved in, IBA
- Dkk1: acts upstream of or within, IDA PMID:19850029
- Chrdl2 (chordin-like 2): acts upstream of or within, IDA PMID:14660436 | involved in, IBA
- Chrd (chordin): acts upstream of or within, IDA PMID:15780974; IDA PMID:19850029 | involved in, IDA PMID:15381701; IBA; IEA; ISO
- Tmem53 (transmembrane protein 53): involved in, IMP PMID:33824347; ISS; IEA; ISO
- Tcf7l2 (transcription factor 7 like 2, T cell specific, HMG box): acts upstream of or within, IMP (negatively regulates BMP signaling pathway) PMID:17919533
- Spart (spartin): acts upstream of or within, IMP (negatively regulates BMP signaling pathway) PMID:22619377 | involved in, IBA
- Cer1 (cerberus 1, DAN family BMP antagonist): acts upstream of or within, IDA PMID:9431803; IDA PMID:9501024 | involved in, IDA PMID:10748465; IEA; ISO
- Smurf2 (SMAD specific E3 ubiquitin protein ligase 2): involved in, IBA
- Smad7 (SMAD family member 7): acts upstream of or within, IDA PMID:19850029 | involved in, IEA; ISO
- Htra3 (HtrA serine peptidase 3): involved in, IDA PMID:15206957; IEA
- Erfe (erythroferrone): involved in, IEA; ISO
- Abl1 (Abl proto-oncogene 1, non-receptor tyrosine kinase): acts upstream of or within, IMP (negatively regulates BMP signaling pathway) PMID:22729085
- Skil (SKI-like proto-oncogene): involved in, IBA
- Fstl3 (follistatin-like 3): acts upstream of or within, IDA PMID:11010968 | involved in, IEA; ISO
- Wnt1 (WNT family member 1): involved in, IEA; ISO
- Nog (noggin): acts upstream of or within, IDA PMID:15110716; IDA PMID:15975920; IMP PMID:16712836; IDA (negatively regulates BMP signaling pathway) PMID:18462699; 3 more | involved in, IMP (occurs in pharyngeal arch; occurs in cardiac ventricle; occurs in outflow tract) PMID:17218603; IMP (part of membranous septum morphogenesis; part of epithelial to mesenchymal transition; part of outflow tract morphogenesis; part of endocardial cushion formation; part of ventricular compact myocardium morphogenesis) PMID:17218603; IDA PMID:17360443; IDA PMID:17400546; 3 more
- Smurf1 (SMAD specific E3 ubiquitin protein ligase 1): involved in, IBA; ISO
- Mtmr4 (myotubularin related protein 4): involved in, ISO
- Lrp2 (low density lipoprotein receptor-related protein 2): involved in, IMP PMID:20460439
- Vwc2l (von Willebrand factor C domain-containing protein 2-like): acts upstream of or within, IGI with Bmp2 PMID:19852960; IGI with Bmp6 PMID:19852960 | involved in, IBA
- Ski (ski proto-oncogene): acts upstream of or within, IGI with Bmp2 PMID:21937600 | involved in, ISS; IBA; ISO; IEA
- Gpr155 (G protein-coupled receptor 155): involved in, IBA
- Twsg1 (twisted gastrulation BMP signaling modulator 1): acts upstream of or within, IMP PMID:12665593; IDA PMID:15780974
- Trim33 (tripartite motif-containing 33): involved in, ISS; ISO
- Fbn1 (fibrillin 1): involved in, IMP PMID:20855508
- Cav1 (caveolin 1, caveolae protein): involved in, ISO
- Wnt5a (WNT family member 5A): acts upstream of or within, IMP (negatively regulates BMP signaling pathway) PMID:18351662
- Sostdc1 (sclerostin domain containing 1): acts upstream of or within, IDA PMID:14623234; IDA (negatively regulates BMP signaling pathway) PMID:16179481; IGI with Bmp4 (negatively regulates BMP signaling pathway) PMID:16179481 | involved in, IBA; IEA; ISO
- Skor1 (SKI family transcriptional corepressor 1): involved in, IBA; IEA; ISO
- Nanog (Nanog homeobox): acts upstream of or within, IDA (negatively regulates BMP signaling pathway) PMID:16801560

Genes annotated directly: acts upstream of or within, ISO (4):
- Bmp4 (bone morphogenetic protein 4)
- Crim1 (cysteine rich transmembrane BMP regulator 1)
- Pparg (peroxisome proliferator activated receptor gamma)
- Prmt1 (protein arginine N-methyltransferase 1)

Genes annotated directly: involved in, ISS; IEA; ISO (4):
Dlx1, Gdf3, Smad6, Tnfaip6

GO term: negative regulation of BMP signaling pathway
Any process that stops, prevents, or reduces the frequency, rate or extent of the BMP signaling pathway.
Identifier: GO:0030514
Synonyms: down regulation of BMP signaling pathway; down-regulation of BMP signaling pathway; downregulation of BMP signaling pathway; negative regulation of BMP signalling pathway; negative regulation of bone morphogenetic protein signaling pathway; negative regulation of bone morphogenetic protein signalling pathway
Parent terms: is a regulation of BMP signaling pathway; is a negative regulation of transmembrane receptor protein serine/threonine kinase signaling pathway; is a negative regulation of cellular response to growth factor stimulus
Regulates: negatively regulates BMP signaling pathway
